Organism: Mus musculus
Source: ChIP-Atlas target genes
Method: ChIP-seq peaks within 1 kb of the transcription start site, averaged over public experiments; at most 1,000 genes are listed

Genes ranked by mean peak score (1000):
Dhrs9, Sun1, Emp3, Stk40, Lmna, S100a3, Slc17a8, Rmc1, Klra2, S100a10, Spag9, Mideas, H1f8, Bbs12, Trib1, Rtn4, Enthd1, Kbtbd7, Opa3, Vim, Emp1, Creb5, Slc25a45, Cetn4, Rhoq,
Tnfsf13b, Cfap126, Apobr, C3ar1, Cln3, Eif4e, Zfp91, Lpxn, Fcrlb, Slc39a1, Asmt, Fblim1, Ppm1m, Nr1d1, Prss22, Srxn1, Irf5, Ipo5, Cdk4, Pip5kl1, Plekhn1, Serpinb8, Tet3, Fam110a, Tnfaip3,
Gpr35, P2ry6, 9930111J21Rik2, Nt5dc3, Ifi203, Cytip, Furin, Brd2, Lsp1, Chmp4b, Mical1, Smim14, Slc35e4, Rbm25, Smim3, Dnmt3l, Tmcc3, Gtf2a1, Atp8b4, Mpp4, Or10aa1, Fcrl1, Mndal, Arhgap22, Mast2,
Cdt1, Hps6, D16Ertd472e, Upp1, Got2, Wdfy4, Plek, Socs5, Hmga1b, Hmga1, BC049762, Pld3, 2310022A10Rik, Blcap, Cnksr3, Micall1, Fxyd5, Clec12a, Pde2a, H2aj, Tubb6, Ddit3, Pvr, Slc39a13, Cd14,
Synj2, Fbxo4, Arhgap18, 9930111J21Rik1, Cd1d1, Rcan1, Wdr36, Abcb8, Ticam1, Slc45a4, Slco2b1, Matk, Tnfaip6, Rfx2, Jmjd1c, Elf1, Synpo, Dmpk, Plec, Ankrd55, Sap30bp, Recql5, Stmp1, Itgax, Tagln2,
Cela1, Nme1, Dennd1b, Mfsd12, Crem, Ttc39a, Lgals3, Flvcr2, Ptp4a1, Atosb, Clcn3, Sorbs1, Adamts13, Lipn, Gpat3, Zfp287, Capg, Prr5l, Ctla2b, Rab43, Gbp3, Dph5, Tuba1c, Ist1, Ppp1r15b,
Slfn2, Wdfy3, Klhl21, Ubald2, Ifi204, Tank, Tspan4, Sestd1, Lgals8, Wdfy2, Hif1a, Mapre2, Ndufa5, Asb15, Pcgf5, Picalm, Zfp248, Arl11, Rnf183, Dynlt2a2, Dynlt2a3, Oasl1, Bbs5, Nlrp3, Tnpo1,
Sspn, Nudt18, Cd63, Ifi207, Slc15a3, Glg1, Sbno2, Tcte3, Tpm2, Naa80, Tbce, Zfp948, Zswim4, Ppp1r11, Cfp, Zfp945, Uckl1, Polr2a, P2ry14, Fcgr4, Ankrd40, Bpifc, Cacul1, Slc13a1, Dipk1a,
Isy1, Plpp1, Isg20, Gm17455, Lair1, Iqcf1, Neurl3, Snx27, Rassf8, Ppp2ca, Dbt, Cd300lb, Osgin1, Il18rap, Havcr2, Ifrd1, Cd1d2, Tmem229b, Ermardl2, Arl6ip5, Ermardl1, Nlrp1b, Ksr1, Ptpre, Snf8,
Rabgef1, Tes, Lrrc8b, M6pr, Ralgds, Lilrb4b, Sema6b, H3f3b, Nlrp1a, Garin1b, Atf6, Matcap1, Ca13, Myl12a, Agpat4, Zbtb21, Fastkd1, Lrp8, Ercc1, Rara, Trim12a, Iftap, Gbp9, Ptk2, Ermard,
Olr1, Akt3, Arl14ep, Parp16, Ippk, Cd5, Zkscan1, Slc17a5, Mctp1, Ccr1, Arrdc2, Phf11b, Kcnn4, Il6ra, Ubxn4, Adcy7, Scimp, Anxa7, Adgrg1, Glrx, Rad54l2, Sh3bp4, Hrh1, Cd151, Zbtb3,
Gtpbp8, Tgfbr2, Gcnt1, Ifit3b, Zyx, Sos2, Plat, Lpp, Apoe, Bin1, Camta1, Shtn1, Sult2b1, Acer3, Fam53c, Sfr1, Slc36a2, Myl6b, Zeb2, Sfxn3, Wasf2, Csrnp1, Bcl2a1d, F8a, Zfp219,
Ufl1, Flot1, Evi2a, Evi2, Ctsc, Hgf, Mdc1, Tjp2, Smpdl3a, Epb41l1, Zkscan6, Rin1, Orai2, Ugt1a7c, Rlbp1, Amz2, Oas3, Oxsm, Klk1b11, Pde4b, Pomp, Shld2, Glud1, Runx1, Rela,
Shisa5, Laptm5, Rapgef3, Pla2g2e, Ptpn22, Cxxc5, Lypla2, Gtf2e2, Pira6, Cd300ld3, Akr1b8, Ptprn, Kcnab3, Cep120, Lilrb4a, Itih1, Fem1b, Fzr1, Bach1, Plaur, Slc9a9, Fosl2, Fhip1b, Trim80, Spi1,
Slc49a4, Mtmr4, Crk, Muc21, Rad18, Tpbg, Dcaf1, Lin54, Med15, Ccl3, Atxn7l1, Zc3hav1, Nars1, Slc12a4, Rab15, Itgb7, Kctd11, Gm10509, Cnih4, Mrpl52, Pdcd6ip, Tnip3, Denr, Chka, Ptpn12,
Slamf7, Atg5, Srpk2, Pex5, Il1b, Fam107b, Gramd1b, Qtman, Cxcl10, Micall2, Otos, Tmem154, Acadvl, Lmbrd1, Cd44, Gns, Vps4b, Slc11a1, Slc7a11, Xaf1, Fundc2, Nat9, Tmem71, Ric8b, Or12j3,
Srsf2, Mfsd11, Hipk1, Ifi211, Capns1, Pdcd7, Rbks, Babam2, Ms4a1, Mknk2, Hspb7, Fgd3, Mcub, Fas, Trim69, Adhfe1, Rhoj, Il1rn, Stam, Nfkbie, Qars1, Gbp2, Riok2, Vdr, Bltp3b,
Tlr9, Ubb, Ifitm6, Angptl4, Ykt6, Pira7, Pira4, Pira11, Gm14548, H2-K1, Cyfip1, Slc6a19, Sfi1, Rchy1, Trem2, Il18, Bco2, Il1r1, Myo18a, Elmod2, Clcf1, Tmco4, Pccb, Npas4, Trim30c,
Xylt1, Dnmt1, Zwint, Or8g2, Ahi1, Rangap1, Usp38, Ciita, Nap1l4, Adam3, Serinc2, Il6, Aox1, Pla2g5, Ifit3, Cyth1, Tars3, Dhx16, Casp1, Bag3, Acot7, Hcst, H1f10, Eif4ebp1, Bcl2a1b,
Cd276, Slc38a1, Arhgdib, Slfn10, Tlr6, Vash2, Dap, Hivep1, Elmo2, Eif5, Ezr, Ado, Or12d12, Map3k4, Or51r1, Aoah, Msr1, Ptprc, Nckap1l, Lamc1, Atosa, Lims1, Spty2d1, Snapc2, Midn,
Uqcrq, Pacsin2, Rffl, Shbg, Ebi3, Srp19, Psmd4, Tbata, Cltc, Sesn2, Tcf12, S100a4, Septin7, Rab3gap2, Naa35, Coq8b, Slc35a4, Apbb3, Hscb, Chek2, Ccdc186, Tmem160, Ecm1, Arap3, Ccl4,
Qser1, Prdx1, Samsn1, Rsrp1, Ubald1, Cd53, Soat2, Rhog, Gusb, Gm4861, Cyp4v3, Jak2, Cgref1, Micu3, Bsdc1, Gadd45b, Ypel4, Zfp667, Or12d2, Olfr100, Afmid, Abhd1, Mcl1, Atp5mj, Prss50,
Pea15a, Or4c123, Tbc1d23, Pik3cg, Insl5, Zfp516, Ms4a6d, Ap1g1, Tnfrsf1b, Irag2, Kcnk10, P2rx6, Lrrc74b, Aftph, Mmp19, Bhlhe40, Sema4d, Drc8, St7, Ppp2r5b, Trim2, Pira1, Herpud1, Satb2, Mt2,
Cav2, Vipas39, Prnp, Prn, Gbp7, Zfp64, Gas7, Ccdc180, Slc1a7, Ssc5d, Spata13, Bmf, Tmem43, Azin1, Slc60a2b, Lhx6, Med28, Ttpal, Csnk1g3, Gpr84, Zbp1, Uba7, Krtap4-25, Tyw1, Sbds,
Gas2l3, Ccl22, Tmem144, Pik3ca, Naa15, Klhl9, Nfkbia, Mef2c, Tlcd3b, Trex1, Rnf44, Actr1b, Fnip1, Phf11a, Gdpd3, Ywhag, Arfgef3, St3gal4, Maff, Pirb, Btbd8, Ptgs2, Hcls1, Anxa2, Cyp4f18,
Abcb4, Cmpk1, Bltp2, Gigyf2, H2-L, H2-D1, Klhdc2, Pithd1, Asxl1, Gne, Mrpl4, Rtp4, Ncapg2, Mocos, Rad23a, Cyrib, F3, Hax1, Il2ra, Clec4a1, Ugt1a6a, Klf10, I830077J02Rik, Ptpn23, Pi4k2a,
B230219D22Rik, Gba1, Msh4, Ccdc15, Ric8a, Bet1l, Nfkbiz, Sertad1, Sirpa, Nmnat3, Gpr132, Znrf1, Opn3, Syne2, Wipi2, Cish, Eif6, Cass4, Tmem156, Btg2, Pold3, Rassf7, Eef1a1, Syt11, Tbc1d15,
Hcar2, Ccr9, Zfp869, Clec4e, Emc7, Dclre1c, Tecpr2, Cinp, Stard3nl, Phldb1, Cxcl2, Pld2, Ahnak2, H2-Q4, Mbnl1, Jun, Fut7, Cstb, Itprip, Slc26a6, Scel, Zfp775, Tgif1, Cutc, Cox15,
Chchd4, Stard10, Tnni2, Hpgds, Sprr1a, Galm, Sertad2, Glipr1, Sec23ip, Aqp9, Pbdc1, Rc3h1, Sgms2, Eps15, Pkmyt1, Baalc, Trim47, Rps29, Dusp13, Hk3, Tm4sf19, Rhbdd3, Ly9, Ewsr1, Milr1,
Dpy19l4, Zswim7, Ttc19, Nktr, Lat2, Tex264, Atad1, Rrp9, Parp3, Paxx, Ccnl1, Arih2, Irgm1, Pop5, Il23a, Hjurp, A730008H23Rik, Neil1, Nf2, Capn2, Cd300ld, Trim13, Lactb2, Pira2, Tgm2,
Smarca2, Saxo2, Myo9b, Haus8, Efl1, H3c15, H3c14, Pim1, Kcnab2, Siglec15, Ccl12, Tfe3, Pla2g7, Oxnad1, Dph3, 1110002E22Rik, Sdf2l1, Gm11545, Prkn, Pacrg, Actn4, Actr3, Stx3, Ypel5, Ap2a2,
Hmgcl, Rps6ka4, Hic1, Scarb1, Ctnnal1, Slc31a2, Ascc3, C3, Il7, Phf19, Gk5, Nherf2, Sdcbp, Ube2f, Dpep2, Map2k1, Stx11, Ferry3, Erap1, Slc38a7, Hal, Tmem238, Lrp1, Eif4e3, Slc3a2,
Pate1, Gosr2, Vmp1, Ly6a, Yju2, Kdm3a, Dusp16, Slc25a24, Dclk1, Shc1, Bbc3, Speg, Rad51ap1, Rab30, Smg5, Dusp14, Psmb2, Slc45a3, Wipf1, Phf11d, Tiprl, Pcyt1a, Alkbh3, Fermt3, Nr2c2ap,
Uhrf1, Zfp697, Il15ra, Dnajb6, Marcksl1, Sh3kbp1, Pgs1, Xrcc5, Rpl10a, Fosl1, Asl, Rbm39, Zscan21, Smpdl3b, Noct, Btbd19, Daam1, Glrp1, Aebp2, S100a11, Yipf7, Osbpl9, P2ry10b, Wdr45, Rapgef5,
Paip2b, Klre1, Bcl2a1c, Ampd3, Snx9, Rcc1, Atp6v0a1, Cdk12, Iscu, Gm11541, Kxd1, Dynlt1f, Dynlt1c, Zbtb32, Nabp2, Katnal1, Dnajc12, Slamf8, Gtpbp2, Tlr4, Wdr13, Gpnmb, Rnf122, Slc22a4, Tmem140,
Dynlt4, Clec4a2, Dapp1, Map3k6, Braf, Wrnip1, Zfp28, Sirt6, Ms4a7, Zswim1, H2-Q9, H2-Q7, Cnpy3, Krtap12-21, Zfand3, Aip, Gas2, Nlrx1, Gspt1, Snx10, Sgms1, Srp72, Mtmr14, Rnh1, Pdcd1,
Ssh2, Zfp811, Fam111a, Echdc3, Gna13, Atf4, Slc26a2, Calcrl, Tmem109, Zfp451, Tor4a, Keap1, Poldip3, Lrif1, Pgghg, Sgk2, Stac3, Borcs5, Ccl2, Tmc6, Supt5, Cst3, Naaa, Lekr1, Timm22,
Pilra, Zfp1, Cenpa, Csf2ra, Or13a1, Glt8d2, Ms4a6b, Erlin1, Pdzd9, Raet1e, Iqgap3, Rel, Scd4, Mdm2, Peak1, Hmg20a, Speer1h, Nt5c2, Kcnip1, Eps8, Abcb6, Slc25a51, Speer1e, Tomm20, Sh2d1b1,
Gvin1, Gvin2, Washc1, Pilrb1, Rrp12, Cox14, Tmem65, Tcea1, Tinf2, Srpra, Foxred1, Btg3, Mmp10, Cirbp, Tnfrsf12a, Ppp1r2, Gse1, Kctd12, Csde1, Zfp821, Osgin2, Tcirg1, Cops8, Mafg, Cwf19l2,
Tmem33, Klf4, Tmc8, Sbk3, Ctps2, Pafah1b2, Arhgef10l, Entpd5, Zfp954, Raet1c, Raet1b, Hnrnph2, Gla, Cd244a, Cmtm3, Itga5, Ctnna1, Atp1a3, Dok3, Atrnl1, Map3k8, Foxp1, Ucp2, C5ar2, Zrsr2-ps1

Factor: Junb (jun B proto-oncogene, AP-1 transcription factor subunit)
